Rapgef3 (Rap guanine nucleotide exchange factor (GEF) 3)
Mus musculus, RegNetwork

Targets (1):
mmu-miR-124-3p
